Disease: retinitis pigmentosa 100
Species: Xenopus laevis
Database: Alliance of Genome Resources disease annotations
Description: A retinitis pigmentosa characterized by the onset of night blindness in childhood or young adulthood, followed by progressive visual field constriction and that has material basis in compound heterozygous mutation in the TBC1D32 gene on chromosome 6q22.
Identifier: DOID:0061298
Synonyms: RP100; TBC1D32-RELATED DISORDER
Parent terms: is a autosomal recessive disease; is a retinitis pigmentosa
Evidence codes: IEA electronic annotation

Associated genes (1):
- tbc1d32.L (TBC1 domain family member 32 L homeolog): implicated via orthology, IEA based on TBC1D32 (Hsa)
